gill (part 1 of 2)
Danio rerio, Alliance of Genome Resources curated wild-type expression

Compound organ that consists of gill filaments, gill lamellae, gill rakers and pharyngeal arches 3-7. The gills are responsible for primary gas exchange between the blood and the surrounding water.

Identifier: ZFA:0000354
Synonyms: gills
Parent terms: is a anatomical entity; is a compound organ; part of respiratory system
Child terms with annotated genes: gill lamella (13); branchiostegal membrane (1); gill filament (14); pharyngeal arch 3-7 (995); gill ionocyte (5)
Aspect: zebrafish anatomy
Further genes annotated only to more specific terms: 913

Genes expressed here (1113):
- rtn4b: (Adult, RT-PCR) PMID:15858203
- fgf23 (fibroblast growth factor 23): (Adult, RNA-seq) PMID:31509740
- kdm7ab: (Hatching:Long-pec, RNA in situ) PMID:20194436
- insl3: (Adult, RT-PCR) PMID:20015397
- opn1sw1: (Adult, expression assay) PMID:26450929
- gstm.3: (Adult, mass spec) PMID:29361160; (Adult, RT-PCR) PMID:25461745
- tet2: (Adult, RT-PCR) PMID:24396069
- atp6v1ab: (Adult, RT-PCR) PMID:18805806; (Adult, RNA in situ) PMID:19386990
- cldn1: (Adult, RT-PCR) PMID:23726886
- clcn2c: (Adult, RT-PCR) PMID:26327813; (Adult, RT-PCR) PMID:25236920
- asah1b: (Adult, RNA-seq) PMID:34083748
- crp6: (Adult, RT-PCR) PMID:28915434
- spx: (Adult, RT-PCR) PMID:23623870
- prf1.1: (Adult, RT-PCR) PMID:26087843
- slc4a1a: (Adult, RT-PCR) PMID:21123736
- kcnk5a: (Adult, RT-PCR) PMID:24453984
- slc16a1b: (Adult, RT-PCR) PMID:19709642
- rrm2: (Adult, RT-PCR) PMID:21887375
- gstr: (Adult, RT-PCR) PMID:25461745; (Adult, mass spec) PMID:29361160
- il17a/f2: (Adult, RNA in situ) PMID:16677828
- nlrb6: (Adult, RT-PCR) PMID:24858030
- gfer: (Adult, RT-PCR) PMID:22292055
- st3gal3a: (Adult, RT-PCR) PMID:30405127
- cldnb: (Adult, RT-PCR) PMID:20553723; (Adult, RT-PCR) PMID:23726886
- nkl.3: (Adult, RT-PCR) PMID:25813149
- ugt2a3: (Adult, RT-PCR) PMID:24728488
- cldn10e: (Adult, RT-PCR) PMID:23726886
- opn7d: (Adult, expression assay) PMID:26450929
- sox9a: (Juvenile:Days 30-44, RNA in situ) PMID:31100023; (Adult, RT-PCR) PMID:15818483; 1 more
- ugt5f1: (Adult, RT-PCR) PMID:24728488
- slc2a11b: (Adult, RT-PCR) PMID:19458281
- arl15b: (Adult, RT-PCR) PMID:29093028
- clcn6: (Adult, RT-PCR) PMID:26327813
- st6gal1: (Adult, RT-PCR) PMID:30405127
- gsto2: (Adult, RT-PCR) PMID:25461745; (Adult, mass spec) PMID:29361160
- cldn15a: (Adult, RT-PCR) PMID:20553723
- npm2b: (Juvenile:Days 45-89, RT-PCR) PMID:25009208
- cgasa: (Adult, RT-PCR) PMID:32285982
- gna14: (Adult, RT-PCR) PMID:21242316
- st6galnac5b: (Adult, RT-PCR) PMID:30405127
- maoa: (Adult, RT-PCR) PMID:16917825
- aqp7: (Adult, RT-PCR) PMID:20149227
- comtb: (Adult, RT-PCR) PMID:28844929; (Adult, RNA in situ) PMID:28844929
- slco1d1: (Adult, RT-PCR) PMID:26055554; (Adult, RT-PCR) PMID:19931635; 1 more
- hsp70.1: (Adult, RT-PCR) PMID:16799861
- kif11: (Adult, RT-PCR) PMID:36513626
- ripk2: (Adult, RT-PCR) PMID:19699229
- flt3: (Adult, RT-PCR) PMID:24591202
- valopa: (Adult, expression assay) PMID:26450929
- pias4a: (Adult, RT-PCR) PMID:22345667
- igf1: (Adult, RT-PCR) PMID:11956169
- fpgs: (Juvenile:Days 30-44, RT-PCR) PMID:38324257
- trpm6: (Adult, RT-PCR) PMID:23636770
- col4a6: (Pharyngula:Prim-25, RNA in situ) PMID:37002899; (Pharyngula:Prim-25, RT-PCR) PMID:37002899
- robo2: (Adult, RT-PCR) PMID:16625395
- trpv6: (Larval:Day 4, RNA in situ) PMID:21670068; (Adult, RNA in situ) PMID:19386990; 6 more
- mthfr: (Juvenile:Days 30-44, RT-PCR) PMID:38324257
- gstt1a (glutathione S-transferase theta 1a): (Adult, RT-PCR) PMID:25461745; (Adult, mass spec) PMID:29361160
- rp2: (Adult, RT-PCR) PMID:19852809
- lhb: (Adult, RT-PCR) PMID:15728795
- epoa: (Adult, RT-PCR) PMID:17706649
- fabp7a: (Adult, RT-PCR) PMID:24299108
- slc26a4: (Adult, RT-PCR) PMID:19641131
- cpt1b: (Adult, RT-PCR) PMID:32720689
- mrap2a: (Adult, RT-PCR) PMID:20138960
- dcc: (Adult, RT-PCR) PMID:12351191
- cmasa: (Adult, RT-PCR) PMID:30405127
- mlnr: (Adult, RT-PCR) PMID:23500008
- gjb1a: (Juvenile:Days 45-89, RT-PCR) PMID:24811980
- scn5lab: (Adult, RT-PCR) PMID:20339120
- cacnb2a: (Adult, RT-PCR) PMID:18419826
- st8sia3: (Adult, RT-PCR) PMID:30405127
- opn6a (opsin 6, group member a): (Adult, expression assay) PMID:26450929
- pth1r: (Adult, RNA in situ) PMID:28148780; (Adult, RT-PCR) PMID:25872007
- dnmt3ba: (Adult, RT-PCR) PMID:22450363
- slc24a5: (Adult, RT-PCR) PMID:34985194
- brinp3a.1: (Adult, RT-PCR) PMID:25981450
- rhcgb: (Adult, RT-PCR) PMID:17686885; (Adult, RT-PCR) PMID:21993530; 3 more
- s100z: (Adult, RT-PCR) PMID:18275604
- mt-co1: (Adult, RT-PCR) PMID:16799861
- tp53bp2a: (Adult, RT-PCR) PMID:24362258
- s100u: (Adult, RT-PCR) PMID:31546038
- c3b.1 (complement C3b, tandem duplicate 1): (Adult, RT-PCR) PMID:24926798
- ldha: (Adult, RT-PCR) PMID:19709642
- caspb: (Adult, RT-PCR) PMID:30076291; (Adult, RT-PCR) PMID:30150286
- st3gal2: (Adult, RT-PCR) PMID:25534026; (Adult, RT-PCR) PMID:30405127
- opn8c: (Adult, expression assay) PMID:26450929
- sat1a.1: (Adult, RT-PCR) PMID:23326562
- stat6 (signal transducer and activator of transcription 6, interleukin-4 induced): (Adult, RT-PCR) PMID:19961539
- nup214: (Adult, RT-PCR) PMID:31186352
- ccr11.3: (Adult, RT-PCR) PMID:19022503
- mov10a: (Adult, RT-PCR) PMID:35886872
- plaua: (Adult, RT-PCR) PMID:22733817
- prkg1b: (Adult, RT-PCR) PMID:30269816
- atp5f1a: (Adult, RT-PCR) PMID:31518507
- cyp3c2: (Adult, RT-PCR) PMID:25073111
- defbl1: (Adult, RT-PCR) PMID:16540171
- hsd11b2: (Adult, RT-PCR) PMID:23042946
- slc24a4a: (Adult, RT-PCR) PMID:34985194
- mb: (Adult, RNA in situ) PMID:19218513
- slc8a1b: (Adult, RT-PCR) PMID:17915033; (Adult, RNA in situ) PMID:17915033
- slco5a1a: (Adult, RT-PCR) PMID:19931635
- rxfp1: (Adult, RT-PCR) PMID:21158758
- nr3c1: (Adult, RT-PCR) PMID:21887296; (Adult, RT-PCR) PMID:18096659
- cd36: (Adult, western) PMID:26915754
- ugt5a4: (Adult, RT-PCR) PMID:24728488
- insl5a: (Adult, RT-PCR) PMID:20015397
- irf1b: (Adult, RT-PCR) PMID:25535281; (Adult, RT-PCR) PMID:28373105
- il1b: (Larval:Day 5, RT-PCR) PMID:32641385; (Adult, RT-PCR) PMID:32641385
- cox7b: (Adult, RT-PCR) PMID:20233836
- shox: (Adult, RT-PCR) PMID:25483930
- calcrla (calcitonin receptor like receptor a): (Adult, RT-PCR) PMID:21542008
- vip: (Adult, RT-PCR) PMID:18757498
- cyp1a: (Adult, RT-PCR) PMID:17445853; (Adult, RT-PCR) PMID:19103147
- atp1a1a.4: (Adult, RT-PCR) PMID:18805806; (Adult, RNA in situ) PMID:19386990; 1 more
- opn4.1: (Adult, expression assay) PMID:26450929
- sting1: (Adult, RT-PCR) PMID:32285982
- gdf11: (Adult, RT-PCR) PMID:15886039
- s100v2: (Adult, RT-PCR) PMID:31546038
- il4r.2: (Adult, RT-PCR) PMID:22547699
- ifng1r: (Adult, RT-PCR) PMID:16005068
- trim3a: (Adult, RT-PCR) PMID:22300786
- prl2 (prolactin 2): (Adult, RT-PCR) PMID:19854191
- galr1b: (Adult, RT-PCR) PMID:23268327
- cox8b: (Adult, RT-PCR) PMID:20233836
- gna15.4: (Adult, RT-PCR) PMID:21242316
- mstnb: (Adult, RT-PCR) PMID:15886039; (Adult, RT-PCR) PMID:17289047
- cox4i1 (cytochrome c oxidase subunit 4I1): (Adult, RT-PCR) PMID:20233836; (Adult, RT-PCR) PMID:15994372; 1 more
- ch25hl3: (Adult, RT-PCR) PMID:28789986
- hes6: (Adult, RT-PCR) PMID:22808219
- pink1: (Adult, RT-PCR) PMID:20600915
- ptger4a: (Adult, RT-PCR) PMID:23770421
- rho: (Adult, expression assay) PMID:26450929
- opn7c: (Adult, expression assay) PMID:26450929
- irs1: (Adult, RT-PCR) PMID:29390112
- pgr: (Adult, RT-PCR) PMID:19741205
- atf5b: (Adult, RT-PCR) PMID:35226401
- dre-mir-96 (microRNA 96): (Larval:Day 5, RNA in situ) PMID:27450238
- foxe1: (Adult, RT-PCR) PMID:19488987
- ugt5g1: (Adult, RT-PCR) PMID:24728488
- ahsa1b: (Adult, RT-PCR) PMID:35830921
- crabp2a: (Adult, RT-PCR) PMID:23458901
- itgb1a: (Adult, RT-PCR) PMID:16787535
- aqp3a: (Adult, RT-PCR) PMID:20149227; (Adult, RT-PCR) PMID:19939263; 1 more
- itln2: (Adult, RT-PCR) PMID:27329687
- slc2a13b: (Adult, RT-PCR) PMID:19458281
- ifit14: (Adult, RT-PCR) PMID:24950240
- gpr132a: (Adult, RT-PCR) PMID:26614909
- bmp4: (Adult, RT-PCR) PMID:26341094
- cldn10c: (Adult, RT-PCR) PMID:23726886
- itgb1b.1: (Adult, RT-PCR) PMID:16787535
- ifnphi2: (Adult, RT-PCR) PMID:32285982
- rca2.1: (Adult, RT-PCR) PMID:25452563; (Adult, RT-PCR) PMID:22252228
- il4r.1: (Adult, RT-PCR) PMID:22547699
- rca2.2: (Adult, RT-PCR) PMID:22252228
- pcsk5a: (Adult, RT-PCR) PMID:24178295
- s100s: (Adult, RT-PCR) PMID:18275604
- nlgn2b: (Adult, RT-PCR) PMID:20034102
- tmsb: (Adult, RT-PCR) PMID:30703548
- nkx1-2a: (Adult, RT-PCR) PMID:38798028
- naa80: (Adult, RT-PCR) PMID:39384430
- zranb2: (Adult, RT-PCR) PMID:26740623
- slco1e1 (solute carrier organic anion transporter family, member 1E1): (Adult, RT-PCR) PMID:19931635
- dlx3b: (Larval:Protruding-mouth, RNA in situ) PMID:16534783
- ifnphi3: (Adult, RT-PCR) PMID:32285982
- rbp7a: (Adult, RT-PCR) PMID:20398800; (Adult, RT-PCR) PMID:23632098
- ptger1c: (Adult, RT-PCR) PMID:23892039
- gtpbp4: (Adult, RT-PCR) PMID:18805806
- bcl10: (Adult, RT-PCR) PMID:19699229
- tac3b: (Adult, RT-PCR) PMID:22689988
- acsl6: (Adult, RT-PCR) PMID:24330521
- ftr12: (Adult, RT-PCR) PMID:28461211
- mrc1b (mannose receptor, C type 1b): (Adult, RT-PCR) PMID:25988382
- gsto1: (Adult, mass spec) PMID:29361160
- clcn5b: (Adult, RT-PCR) PMID:26327813
- il10 (interleukin 10): (Adult, RT-PCR) PMID:16202237
- atp1a1a.2: (Adult, RNA in situ) PMID:19386990
- st3gal3b: (Adult, RT-PCR) PMID:25534026
- zgc:100846: (Adult, RT-PCR) PMID:23720273
- ptgir: (Adult, RT-PCR) PMID:23770421
- tuba8l2: (Adult, RT-PCR) PMID:18805806
- lztfl1: (Juvenile:Days 45-89, RT-PCR) PMID:31293455
- irf1a: (Adult, RT-PCR) PMID:25535281; (Adult, RT-PCR) PMID:28373105
- slc4a11: (Adult, RT-PCR) PMID:21123736
- slc22a5: (Adult, RT-PCR) PMID:27519738
- slc22a13b: (Adult, RT-PCR) PMID:27519738
- icn: (Adult, RT-PCR) PMID:31546038; (Adult, RT-PCR) PMID:18275604
- agr1: (Larval:Day 5, RNA in situ) PMID:25630240
- gna11a: (Adult, RT-PCR) PMID:21242316
- ptpn11a: (Adult, RT-PCR) PMID:19013191
- rbp7b: (Adult, RT-PCR) PMID:20398800
- st3gal1l2: (Adult, RT-PCR) PMID:25534026
- st6galnac4: (Adult, RT-PCR) PMID:30405127
- pappab: (Adult, RT-PCR) PMID:23430244
- agt: (Adult, RT-PCR) PMID:34880395
- aldh1a2: (Adult, RT-PCR) PMID:25966166
- elovl4a: (Adult, RT-PCR) PMID:20601113
- cd40lg: (Adult, western) PMID:19494299
- ifnphi1: (Adult, RT-PCR) PMID:32285982
- crp3 (C-reactive protein 3): (Adult, RT-PCR) PMID:28915434
- clrn2: (Adult, RT-PCR) PMID:33496845
- ifngr1l: (Adult, RT-PCR) PMID:19577303
- angptl2b (angiopoietin like 2b): (Adult, RT-PCR) PMID:15939380
- wdr81: (Adult, RT-PCR) PMID:27390838
- casp3a: (Adult, RT-PCR) PMID:19709642
- paqr7b: (Juvenile:Days 45-89, RT-PCR) PMID:18957293
- itln5: (Adult, RT-PCR) PMID:19100836
- usb1: (Adult, RT-PCR) PMID:26522474
- fabp4b: (Larval:Days 14-20, RNA in situ) PMID:19366995
- myl2b: (Adult, RT-PCR) PMID:29738878
- socs4: (Adult, RT-PCR) PMID:35204004
- cyp3c4: (Adult, RT-PCR) PMID:25073111
- s100a11: (Adult, RT-PCR) PMID:31546038; (Adult, RT-PCR) PMID:18275604
- cd40 (CD40 molecule, TNF receptor superfamily member 5): (Adult, western) PMID:19494299
- pparaa: (Adult, RT-PCR) PMID:32710562
- rhol: (Adult, expression assay) PMID:26450929
- grnb (granulin b): (Adult, RT-PCR) PMID:16277664
- cldn12: (Adult, RT-PCR) PMID:20553723; (Adult, RT-PCR) PMID:23726886
- kiss1: (Adult, RT-PCR) PMID:19084576
- trim54: (Adult, RT-PCR) PMID:21789205
- mkrn1: (Adult, RT-PCR) PMID:21172006
- bmp2a: (Adult, RT-PCR) PMID:26341094
- ncstn (nicastrin): (Adult, RT-PCR) PMID:25940938
- cxcl8a: (Adult, RT-PCR) PMID:19941893
- txndc12 (thioredoxin domain containing 12 (endoplasmic reticulum)): (Adult, RT-PCR) PMID:30359749
- neu3.2: (Adult, RT-PCR) PMID:30405127
- kdrl: (Larval:Day 4, RNA in situ) PMID:12011329
- dab1b: (Adult, RT-PCR) PMID:19931637
- fxyd11: (Adult, RT-PCR) PMID:21423371
- slc15a2 (solute carrier family 15 member 2): (Adult, RT-PCR) PMID:16317081
- lyz: (Adult, RT-PCR) PMID:36551460
- panx1a (pannexin 1a): (Adult, RT-PCR) PMID:22922822
- mycbp2: (Adult, RT-PCR) PMID:20143133
- st3gal4: (Adult, RT-PCR) PMID:25534026; (Adult, RT-PCR) PMID:30405127
- vdrb: (Adult, RT-PCR) PMID:28514663; (Adult, RT-PCR) PMID:23029160
- slc46a1: (Juvenile:Days 30-44, RT-PCR) PMID:38324257
- nr1h3: (Adult, RT-PCR) PMID:18297735
- cox17: (Adult, RT-PCR) PMID:17855494
- mgst2: (Adult, RT-PCR) PMID:25461745
- prdx1: (Larval:Day 5, RNA in situ) PMID:32987694
- elovl2 (ELOVL fatty acid elongase 2): (Adult, RT-PCR) PMID:32880080; (Adult, RT-PCR) PMID:19615462
- paqr5b: (Adult, RT-PCR) PMID:26108469
- ugt2a5: (Adult, RT-PCR) PMID:24728488
- nlgn1: (Adult, RT-PCR) PMID:20034102
- card14: (Adult, RT-PCR) PMID:19699229
- oatx: (Adult, RT-PCR) PMID:27519738
- cldn28: (Adult, RT-PCR) PMID:23726886
- adra2db: (Adult, RT-PCR) PMID:16000146
- asip1: (Adult, RT-PCR) PMID:25469713
- pcxb: (Adult, RT-PCR) PMID:16799861
- panx3: (Adult, RT-PCR) PMID:22922822
- nod2: (Adult, RT-PCR) PMID:27856326; (Adult, RT-PCR) PMID:19699229
- mep1ba: (Adult, RT-PCR) PMID:17516848
- ednrab: (Adult, RT-PCR) PMID:24424055
- cox6b1: (Adult, RT-PCR) PMID:20233836
- il4: (Larval:Day 5, RT-PCR) PMID:32641385
- nlrp3: (Adult, RT-PCR) PMID:31852739
- gpr161b: (Adult, RT-PCR) PMID:31884103
- slc2a12: (Adult, RT-PCR) PMID:19458281
- slc22a16: (Adult, RT-PCR) PMID:27519738
- hmox2a: (Adult, RT-PCR) PMID:27671773
- ugt5g2: (Adult, RT-PCR) PMID:24728488
- pygb: (Adult, RT-PCR) PMID:20138234
- cyp1b1: (Adult, RT-PCR) PMID:17445853
- tlr21: (Adult, RT-PCR) PMID:22729906
- nme2a: (Adult, RT-PCR) PMID:19852809
- tbxa2r: (Adult, RT-PCR) PMID:23892039
- gna13a: (Adult, RT-PCR) PMID:21242316
- cct4: (Adult, RT-PCR) PMID:15994372
- rad51: (Adult, RT-PCR) PMID:16799861
- ch25hl1.1: (Adult, RT-PCR) PMID:28789986
- slc26a3.1: (Larval:Days 7-13, RNA in situ) PMID:19801433; (Adult, RT-PCR) PMID:19641131
- clcn2b: (Adult, RT-PCR) PMID:25236920; (Adult, RT-PCR) PMID:26327813
- ackr4a: (Adult, RT-PCR) PMID:19022503
- ticam1 (TIR domain containing adaptor molecule 1): (Adult, RT-PCR) PMID:18390719
- ftr84: (Adult, RT-PCR) PMID:28461211
- prlra: (Larval:Day 5, RNA in situ) PMID:26726070
- cldn23l: (Adult, RT-PCR) PMID:23726886
- cyp26a1: (Adult, RT-PCR) PMID:25966166
- crp1: (Adult, RT-PCR) PMID:28915434
- cd209: (Adult, RT-PCR) PMID:19890038; (Adult, western) PMID:19890038
- slc16a3b: (Adult, RT-PCR) PMID:19709642
- dap3: (Adult, RT-PCR) PMID:15994372
- lpar1: (Adult, RT-PCR) PMID:18606866
- slc9a3.2: (Adult, RNA in situ) PMID:19386990; (Adult, RT-PCR) PMID:23924428; 3 more
- clcn2a: (Adult, RT-PCR) PMID:26327813; (Adult, RT-PCR) PMID:25236920
- agtr1b: (Adult, RT-PCR) PMID:34880395
- il21: (Adult, RT-PCR) PMID:27856326
- s100t: (Adult, RT-PCR) PMID:31546038; (Adult, RT-PCR) PMID:18275604
- sigirr: (Adult, RT-PCR) PMID:27206770; (Adult, western) PMID:27206770
- opn7a (opsin 7, group member a): (Adult, expression assay) PMID:26450929
- aqp12: (Adult, RT-PCR) PMID:20149227
- ftr01: (Adult, RT-PCR) PMID:30989427
- acsl5: (Adult, RT-PCR) PMID:24330521
- ar (androgen receptor): (Adult, RT-PCR) PMID:18590525
- kitlgb (kit ligand b): (Adult, RT-PCR) PMID:20200213
- ptger1a: (Adult, RT-PCR) PMID:22617193; (Adult, RT-PCR) PMID:23892039
- atp2b1a: (Adult, RT-PCR) PMID:17915033
- adrb2a: (Adult, RT-PCR) PMID:19540320; (Adult, RT-PCR) PMID:21490253
- nkl.2: (Adult, RT-PCR) PMID:25813149
- nkl.1: (Adult, RT-PCR) PMID:25813149
- mstna (myostatin a): (Adult, RT-PCR) PMID:17289047
- pparab: (Adult, RT-PCR) PMID:32710562
- cgasb: (Adult, RT-PCR) PMID:32285982
- cox5bb: (Adult, RT-PCR) PMID:20233836
- ifit12 (interferon-induced protein with tetratricopeptide repeats 12): (Adult, RT-PCR) PMID:24950240
- rln3b: (Adult, RT-PCR) PMID:20015397; (Adult, RT-PCR) PMID:19780785
- furina: (Adult, RT-PCR) PMID:24178295
- dnase2b (deoxyribonuclease 2 beta): (Adult, RT-PCR) PMID:25127661
- ifit11: (Adult, RT-PCR) PMID:24950240
- il17a/f3 (interleukin 17a/f3): (Adult, RNA in situ) PMID:16677828
- slc2a10: (Adult, RT-PCR) PMID:21553381; (Adult, RT-PCR) PMID:19458281
- dnmt3bb.3: (Adult, RT-PCR) PMID:22450363
- st8sia7.1: (Adult, RT-PCR) PMID:30405127
- gnai3 (G protein subunit alpha i3): (Adult, RT-PCR) PMID:21242316
- mir2189: (Adult, RT-PCR) PMID:19397817
- tnfsf14a: (Adult, RT-PCR) PMID:23041296
- foxl1: (Adult, RT-PCR) PMID:16980626
- gig2q: (Adult, RT-PCR) PMID:23593256
- plaub: (Adult, RT-PCR) PMID:22733817
- prkg1a (protein kinase cGMP-dependent 1a): (Adult, RT-PCR) PMID:30269816
- mpx: (Larval:Day 5, RT-PCR) PMID:32641385
- dnmt3ab: (Adult, RT-PCR) PMID:22450363
- ugt1a5 (UDP glucuronosyltransferase 1 family, polypeptide A5): (Adult, RT-PCR) PMID:24728488
- gstt1b: (Adult, RT-PCR) PMID:25461745
- pafah1b1a: (Adult, RT-PCR) PMID:19657569; (Adult, RNA-seq) PMID:34083748
- cnr2: (Adult, RT-PCR) PMID:17126498
- hmgb1a: (Adult, RT-PCR) PMID:18805806
- ndufa9a: (Adult, RT-PCR) PMID:15994372
- ucn1: (Adult, RT-PCR) PMID:18403048
- adra2a: (Adult, RT-PCR) PMID:16000146
- opn1mw3: (Adult, expression assay) PMID:26450929
- card11: (Adult, RT-PCR) PMID:19699229
- elovl5: (Adult, RT-PCR) PMID:32880080; (Adult, RT-PCR) PMID:19615462
- kcnk5b: (Adult, RT-PCR) PMID:24453984
- clu: (Adult, RT-PCR) PMID:21385939
- nos2b: (Adult, RT-PCR) PMID:19501636
- slc14a2: (Larval:Day 4, RNA in situ) PMID:19279128; (Adult, western) PMID:19279128; 1 more
- gnao1a: (Adult, RT-PCR) PMID:21242316
- ifnphi4: (Adult, RT-PCR) PMID:32285982
- znf365: (Adult, RT-PCR) PMID:29042450
- hif1al2: (Adult, RT-PCR) PMID:24613281
- tlr3: (Adult, RT-PCR) PMID:15829296
- ednraa: (Adult, RT-PCR) PMID:24424055
- ednrba: (Adult, RT-PCR) PMID:24424055
- fabp4a: (Adult, RT-PCR) PMID:22520026
- tmem39b: (Adult, RT-PCR) PMID:36232766
- cyp26c1: (Adult, RT-PCR) PMID:25966166; (Adult, RT-PCR) PMID:16455818
- ugt5b1: (Adult, RT-PCR) PMID:24728488
- tm9sf1: (Adult, RT-PCR) PMID:20820770
- cldnd: (Adult, RT-PCR) PMID:20553723
- tmprss4a: (Adult, RT-PCR) PMID:21657981
- asic1a: (Adult, RT-PCR) PMID:25722005
- nme6: (Adult, RT-PCR) PMID:19852809
- tnfsf12 (TNF superfamily member 12): (Adult, RT-PCR) PMID:22161014
- mgst1.1: (Adult, RT-PCR) PMID:25461745
- gpr132b: (Adult, RT-PCR) PMID:26614909
- nme2b.2: (Adult, RT-PCR) PMID:19852809
- itgb1b.2: (Adult, RT-PCR) PMID:16787535
- slc22a7b.4: (Adult, RT-PCR) PMID:27519738
- gig2k: (Adult, RT-PCR) PMID:23593256
- furinb: (Adult, RT-PCR) PMID:24178295
- opn4xa: (Adult, expression assay) PMID:26450929
- abcc5: (Adult, RT-PCR) PMID:20869459
- fabp7b: (Adult, RT-PCR) PMID:24299108
- gnaq: (Adult, RT-PCR) PMID:21242316
- tm9sf4: (Adult, RT-PCR) PMID:20820770
- lipf: (Adult, RT-PCR) PMID:15994372
- lta: (Adult, RT-PCR) PMID:24269726
- baxa: (Adult, RT-PCR) PMID:16799861
- her1: (Adult, RT-PCR) PMID:22808219
- trpv1: (Adult, RT-PCR) PMID:23943873
- nsfb: (Adult, RT-PCR) PMID:22073277
- gnal2: (Adult, RT-PCR) PMID:21242316
- gnav1 (guanine nucleotide binding protein (G protein) alpha v1): (Adult, RT-PCR) PMID:19164534; (Adult, RT-PCR) PMID:21242316
- opn1mw4: (Adult, expression assay) PMID:26450929
- nsd2: (Adult, RT-PCR) PMID:20946879
- paqr8: (Juvenile:Days 45-89, RT-PCR) PMID:18957293
- cs: (Adult, RT-PCR) PMID:19709642
- grik2 (glutamate ionotropic receptor kainate type subunit 2): (Adult, RT-PCR) PMID:36011351
- mkrn2: (Adult, RT-PCR) PMID:21172006
- jun: (Adult, RT-PCR) PMID:16799861
- cfhl4: (Adult, RT-PCR) PMID:20668901
- ugt5c3: (Adult, RT-PCR) PMID:24728488
- cfhl3: (Adult, RT-PCR) PMID:20668901
- ccr7: (Adult, RT-PCR) PMID:19022503
- gnal: (Adult, RT-PCR) PMID:21242316
- gnai1: (Adult, RT-PCR) PMID:21242316
- traf6: (Adult, RT-PCR) PMID:15829296
- slc39a7: (Adult, RT-PCR) PMID:22912764
- ifit8: (Adult, RT-PCR) PMID:24950240
- ifit13p: (Adult, RT-PCR) PMID:24950240
- znf687a: (Adult, RT-PCR) PMID:26849110
- slc11a2: (Adult, RT-PCR) PMID:18987288
- ucp3: (Adult, RT-PCR) PMID:21464954
- rigi: (Adult, RT-PCR) PMID:25265425
- grna: (Adult, RT-PCR) PMID:16277664
- cd4-2.2: (Adult, RT-PCR) PMID:26083432
- st3gal1: (Adult, RT-PCR) PMID:30405127
- fer1l6: (Adult, RT-PCR) PMID:30516436
- scn4ab: (Adult, RT-PCR) PMID:16303569; (Adult, RT-PCR) PMID:20339120
- cyp26b1: (Adult, RT-PCR) PMID:25966166
- avd: (Adult, RT-PCR) PMID:24204770
- ptpn6: (Adult, RT-PCR) PMID:19013191
- gapdh: (Adult, RT-PCR) PMID:22073277
- slc4a4a: (Adult, immunohistochemistry) PMID:19625604
- acsl3a: (Adult, RT-PCR) PMID:24330521
- slc47a3: (Adult, RT-PCR) PMID:27357367
- ifng1: (Adult, RT-PCR) PMID:32641385; (Larval:Day 5, RT-PCR) PMID:32641385
- csf3a: (Adult, RT-PCR) PMID:24128862
- badb: (Adult, RT-PCR) PMID:12727206
- slc22a7b.2: (Adult, RT-PCR) PMID:27519738
- gpr173: (Adult, RT-PCR) PMID:32208925
- col4a1: (Pharyngula:Prim-25, RT-PCR) PMID:37002899
- jak2b: (Larval:Days 7-13, RNA in situ) PMID:10515866
- zbtb16a: (Adult, RT-PCR) PMID:26719025
- mapda: (Adult, RT-PCR) PMID:17950365
- slc7a1a (solute carrier family 7 member 1a): (Larval:Day 5, RNA in situ) PMID:32980952
- ch25hl2: (Adult, RT-PCR) PMID:28789986
- insrb: (Adult, RT-PCR) PMID:20138234
- ripk1l: (Adult, RT-PCR) PMID:35981661
- gstt2: (Adult, RT-PCR) PMID:25461745
- ciao3: (Adult, RT-PCR) PMID:31677554
- ctps1a: (Larval:Days 7-13, immunohistochemistry) PMID:34129847
- ccr9a: (Adult, RT-PCR) PMID:19022503
- opn1lw2: (Adult, expression assay) PMID:26450929
- lbh: (Adult, western) PMID:25999792
- cyp3c3: (Adult, RT-PCR) PMID:25073111
- exorh: (Adult, expression assay) PMID:26450929
- grna.2: (Adult, RT-PCR) PMID:16277664
- c1qc: (Adult, RT-PCR) PMID:20615881
- mhc1zba: (Adult, RT-PCR) PMID:24287892
- slc9a6b: (Adult, RT-PCR) PMID:17913841
- tmtopsa: (Adult, expression assay) PMID:26450929
- mhc1zka: (Adult, RT-PCR) PMID:24287892
- calca: (Adult, RT-PCR) PMID:21542008
- ptger4b: (Adult, RT-PCR) PMID:23770421
- ca8: (Adult, RT-PCR) PMID:23087022
- shha: (Pharyngula:Prim-15, RNA in situ) PMID:8269519
- nod1: (Adult, RT-PCR) PMID:19699229
- tert: (Adult, RT-PCR) PMID:18157659; (Adult, RT-PCR) PMID:21347393; 1 more
- ifit7: (Adult, RT-PCR) PMID:24950240
- btr22: (Adult, RT-PCR) PMID:25542153
- chrm2a: (Adult, RT-PCR) PMID:19515979
- cldna: (Adult, RT-PCR) PMID:23726886
- slc16a2: (Adult, RT-PCR) PMID:21952246
- gata1a: (Adult, RT-PCR) PMID:33037038
- hepacama: (Adult, RT-PCR) PMID:24824219
- kcnj1a.1: (Larval:Protruding-mouth, RNA in situ) PMID:21262879
- acsl2: (Adult, RT-PCR) PMID:24330521
- cldn8.1: (Adult, RT-PCR) PMID:23726886
- stc1l: (Adult, RT-PCR) PMID:19073903
- irf4a: (Adult, RT-PCR) PMID:25735871; (Adult, RT-PCR) PMID:27856326
- il13: (Larval:Day 5, RT-PCR) PMID:32641385
- pinx1: (Adult, northern) PMID:18583067; (Adult, RT-PCR) PMID:18583067
- mxa: (Adult, RT-PCR) PMID:27856326
- nfe2l2a (nfe2 like bZIP transcription factor 2a): (Larval:Day 5, RNA in situ) PMID:22046393; (Adult, RT-PCR) PMID:22174413
- slc41a1: (Adult, RT-PCR) PMID:30417250
- ftr51: (Adult, RT-PCR) PMID:28461211
- slc6a4a: (Adult, RT-PCR) PMID:38416162
- asic4b: (Adult, western) PMID:25722005; (Adult, RT-PCR) PMID:25722005
- atp5meb: (Adult, RT-PCR) PMID:15994372
- il17rel: (Adult, RT-PCR) PMID:21732179
- insra: (Adult, RT-PCR) PMID:20138234
- ghsrb (growth hormone secretagogue receptor b): (Adult, RT-PCR) PMID:20138234
- tnfb: (Adult, RT-PCR) PMID:24269726; (Adult, RT-PCR) PMID:15759114
- ugt5b2: (Adult, RT-PCR) PMID:24728488
- crabp1b: (Adult, RT-PCR) PMID:23458901
- soat1: (Adult, RT-PCR) PMID:27936201
- ptgs2a (prostaglandin-endoperoxide synthase 2a): (Adult, RT-PCR) PMID:12011329; (Adult, RT-PCR) PMID:17112475; 1 more
- otos: (Adult, RT-PCR) PMID:31838648
- sema4d: (Adult, RT-PCR) PMID:23466355
- agtr2: (Adult, RT-PCR) PMID:34880395
- gstp1.2: (Larval:Day 5, RNA in situ) PMID:29472449; (Larval:Day 5, RNA in situ) PMID:32987694; 4 more
- opn8b: (Adult, expression assay) PMID:26450929
- id1: (Adult, RT-PCR) PMID:26227973
- cldn5a: (Adult, RT-PCR) PMID:23726886
- myd88: (Adult, RT-PCR) PMID:27856326
- mov10b.2 (Mov10 RNA helicase b, tandem duplicate 2): (Adult, RT-PCR) PMID:35886872
- il15l: (Adult, RNA in situ) PMID:16919968; (Adult, RT-PCR) PMID:16919968
- socs1a: (Adult, RT-PCR) PMID:24183820
- igfbp6a: (Adult, RT-PCR) PMID:19279291
- gig2j: (Adult, RT-PCR) PMID:23593256
- rgrb: (Adult, expression assay) PMID:26450929
- wfs1b: (Larval:Days 7-13, RNA in situ) PMID:35325133
- sst6.2 (somatostatin 6.2): (Adult, RT-PCR) PMID:20472043
- kiss1rb: (Adult, RT-PCR) PMID:18509165
- calcrlb: (Adult, RT-PCR) PMID:21542008
- aqp1a.1: (Adult, western) PMID:20739606; (Larval:Day 4, immunohistochemistry) PMID:26677259; 2 more
- cd180: (Adult, RT-PCR) PMID:25681741
- hist2h2l: (Adult, RT-PCR) PMID:26227973
- col4a3: (Pharyngula:Prim-25, RT-PCR) PMID:37002899
- cox6b2 (cytochrome c oxidase subunit 6B2): (Adult, RT-PCR) PMID:20233836
- nme4: (Adult, RT-PCR) PMID:19852809
- kcnh1b: (Adult, RT-PCR) PMID:22927438
- nme7: (Adult, RT-PCR) PMID:19852809
- cldng: (Adult, RT-PCR) PMID:20553723
- brinp3a.2: (Adult, RT-PCR) PMID:25981450
- aqp9a: (Larval:Protruding-mouth, RT-PCR) PMID:26287615; (Adult, RT-PCR) PMID:20149227
- st8sia4: (Adult, RT-PCR) PMID:30405127
- smad4a (SMAD family member 4a): (Adult, RT-PCR) PMID:27477184
- bzw1b: (Adult, RT-PCR) PMID:26227973
- ccnh: (Adult, RT-PCR) PMID:17287831
- ugt5b4: (Adult, RT-PCR) PMID:24728488
- panx1b: (Adult, RT-PCR) PMID:22922822
- slc47a4: (Adult, RT-PCR) PMID:27357367
- nupr1b: (Adult, RT-PCR) PMID:20036747
- tbx21: (Adult, RT-PCR) PMID:19961539
- cldn7a: (Adult, RT-PCR) PMID:23726886
- ccdc57: (Adult, RT-PCR) PMID:36669737
- asgr1a: (Adult, RT-PCR) PMID:31689552
- sncgb: (Adult, RT-PCR) PMID:19235732
- akt2: (Adult, RT-PCR) PMID:28132765
- mt2: (Adult, RT-PCR) PMID:26571427; (Adult, RT-PCR) PMID:18987288; 1 more
- nitr9: (Adult, western) PMID:23049557; (Adult, RT-PCR) PMID:23049557
- tp53bp2b: (Adult, RT-PCR) PMID:24362258
- ocrl: (Adult, western) PMID:22210625; (Adult, RT-PCR) PMID:22210625
- slc2a1b: (Larval:Protruding-mouth, RNA in situ) PMID:19458281; (Adult, RNA-seq) PMID:34083748; 1 more
- cd4-1: (Adult, RT-PCR) PMID:26083432
- hmox1a: (Adult, immunohistochemistry) PMID:27581810; (Adult, RT-PCR) PMID:27671773
- pcsk9: (Adult, RT-PCR) PMID:24178295
- gna12a: (Adult, RT-PCR) PMID:21242316
- gig2p: (Adult, RT-PCR) PMID:23593256
- bmp16: (Adult, RT-PCR) PMID:26341094
- slc39a1: (Adult, RT-PCR) PMID:15683366
- otud6b: (Adult, RT-PCR) PMID:34183367
- rrh: (Adult, expression assay) PMID:26450929
- neu1: (Adult, RT-PCR) PMID:30405127
- slc71a1-1: (Larval:Day 4, RNA in situ) PMID:36124551; (Hatching:Long-pec, RNA in situ) PMID:36124551
- tmem230a: (Adult, RT-PCR) PMID:28542953
- igfbp1a: (Adult, RT-PCR) PMID:25519729
- dtymk (deoxythymidylate kinase (thymidylate kinase)): (Adult, protein function) PMID:35346037
- mettl3: (Adult, RT-PCR) PMID:29196300
- gnaia: (Adult, RT-PCR) PMID:21242316
- gbp (glycogen synthase kinase binding protein): (Adult, RT-PCR) PMID:18805806
- six6a: (Adult, RT-PCR) PMID:30765521
- canx: (Adult, RT-PCR) PMID:23873374
- pot1: (Adult, RT-PCR) PMID:28437249
- prf1.5: (Adult, RT-PCR) PMID:26087843
- slc9a2: (Adult, RT-PCR) PMID:17299134; (Adult, RT-PCR) PMID:17913841
- ifit10: (Adult, RT-PCR) PMID:24950240
- cldn26: (Adult, RT-PCR) PMID:23726886
- cldn5b: (Adult, RT-PCR) PMID:23726886
- mhc1zda (major histocompatibility complex class I ZDA): (Adult, RT-PCR) PMID:24287892
- gnai2a: (Adult, RT-PCR) PMID:21242316
- slc24a1: (Adult, RT-PCR) PMID:34985194
- mhc1zca: (Adult, RT-PCR) PMID:24287892
- smyd3: (Adult, RT-PCR) PMID:21887258
- cfl1 (cofilin 1): (Adult, RT-PCR) PMID:34601007
- cldn30 (claudin 30): (Adult, RT-PCR) PMID:23726886
- her7 (hairy and enhancer of split related-7): (Adult, RT-PCR) PMID:22808219
- mhc1zfa (major histocompatibility complex class I ZFA): (Adult, RT-PCR) PMID:24287892
- ca6 (carbonic anhydrase 6): (Adult, immunohistochemistry) PMID:29230365; (Adult, RT-PCR) PMID:29230365
- gig2h: (Adult, RT-PCR) PMID:23593256
- nlgn3a: (Adult, RT-PCR) PMID:20034102
- wfs1a: (Larval:Days 7-13, RNA in situ) PMID:35325133
- trpm5: (Larval:Day 5, RNA in situ) PMID:23908157; (Adult, RT-PCR) PMID:17885593; 1 more
- opn6b: (Adult, expression assay) PMID:26450929
- bdnf: (Adult, RT-PCR) PMID:15153250
